fructose-1,6-bisphosphatase deficiency
Xenopus laevis, Alliance of Genome Resources disease annotations

A carbohydrate metabolic disorder that has material basis in a deficiency of fructose-1,6-bisphosphatase resulting in hypoglycemia and metabolic acidosis on fasting due to insufficient fructose bisphosphatase for gluconeogenesis.

Identifier: DOID:5204
Synonyms: autosomal recessive fructose 1,6-diphosphatase deficiency; Baker-Winegrad disease; FBP1D; fructose-1,6-bisphosphatase deficiencies; fructose-1,6-diphosphatase deficiencies; fructose-1,6-diphosphatase deficiency
Parent terms: is a carbohydrate metabolic disorder; is a Fructose Metabolism, Inborn Errors
Evidence codes: IEA electronic annotation

Associated genes (2):
- fbp1.L (fructose-bisphosphatase 1 L homeolog): implicated via orthology, IEA based on FBP1 (Hsa)
- fbp1.S (fructose-bisphosphatase 1 S homeolog): implicated via orthology, IEA based on FBP1 (Hsa)
